ZFY (zinc finger protein Y-linked)
Homo sapiens, ChEA3 tissue library, retina

Content: genes co-expressed with the factor in samples of this tissue

Co-expressed genes (300):
UTY, USP9Y, NLGN4Y, EIF1AY, HSFY2, RPS4Y1, DDX3Y, KDM5D, HSFY3P, TXLNGY, TMSB4Y, USP9YP14, USP9YP28, PCDH11Y, DPPA2P1, SPESP1, AGKP1, CDY4P, ANOS2P, RP11-576C2.1, NAP1L1P2, FRG1CP, LINC02693, SHROOM2P1, PEA15,
ARSDP1, TNIK, SEL1L3, PPP1R2P5, USP9YP10, ARK2N, DYRK1A, TSHZ3, ZNF577, AC144838.3, TMCC1, SLC9A6, KBTBD11, ACSL3, STX12, DUSP10, NAPSB, PPP1R16B, DENND4A, ADAMTS17, GOLGA4, DKK3, NKAPL, ZNF541, RP11-382M14.1,
SLAIN2, OR3A1, LGALS8, SPON1, TJP2, PIK3CA, SIPA1L2, TMEM220, RP11-231C14.6, ASIC2, MT1L, RP11-219A15.1, NBR1, TMTC3, VMA21, APH1B, USP9YP8, OR3A2, PHLPP2, PMEPA1, EPS15, SPP1, KCTD9P4, LRIF1, KLHL8,
MBNL2, FBXO34, ACOX1, FBXL3, PPP1CB, FEM1C, PRSS35, ZBTB21, CDK14, MTMR9, ZNF885P, WBP2NL, MGARP, MOSMO, MAPK1, SLC1A4, SPTBN5, AP000350.6, CNKSR2, RALGAPA1, RD3L, PLXDC2, CHD6, NFATC3, GPR37,
MTMR3, PHLPP1, TRPV1, GOLGB1, SLC1A3, SFMBT2, ANKRD12, MORC3, RP11-175I6.1, DRD5, CHD9, TUB, TRAPPC8, RHO, GPM6B, CALM1, BRD10, RP11-256K9.1, AC074141.1, AIPL1, GSTM3P1, KRT17P2, BTBD3, MTA2, CATSPERT,
SNTB2, LAMP5, GPRASP1, SYTL2, DCST1, MTUS1, WDR47, DDX6, PDCL, CRKL, IMPG1, NTSR2, SPTBN1, WBP4, IL6ST, ZDHHC2, UBE4A, UFL1, RABGAP1, CTD-2012B7.1, PRKAA2, HCG4, RDH10, ZNF540, RHPN2,
VPS37A, SLC25A25, HECTD1, BMAL1, SCAPER, LRRK2, RASSF2, HEATR5A, XKRYP1, XKRYP2, TTBK2, YPEL2, RMC1, RRH, SNX10, UPF2, WIF1, LMTK2, PYROXD1, AGGF1, SPATA31F3, ROM1, ZNF534, ZNF578, FAM169A,
CLOCK, SERINC4, EXOC8, APPBP2, ERCC5, RBM18, DLG4, STAM2, USP16, ATP6V0CP3, LIFR, TCF20, ATP6V1B2, GALNT15, FMN1, TMEM47, ZNF880, JAK2, ZPBP, TIAM1, ZNF839P1, RP4-673D20.4, ZNF432, AC004076.9, SH3GL3,
ELMOD1, PLA2G4C, APCDD1L, SECISBP2L, GPRASP3, AC107982.4, AQP4, EXOC6, RELL1, ARFGEF1, CDK13, MTURN, SYNPR, FOLH1B, RBP3, USH2A, RAPGEF2, SYT11, SSX2IP, SPINT5P, ACBD5, DISC1, DEFA5, YPEL5, ITPR2,
ZNF41, ZNF560, SLC2A13, GABARAPL1, ZBED1, LNP1, C2orf72, CBX7, NGB, OR6B2, PDE6B, ANO2, JAG1, SIK2, FAM8A1, CDS2, RP4-725G10.4, KRT31, TBL1Y, PDE8A, TBC1D9, GAREM1, PNPLA8, ZFP3, AC073464.4,
KRT222, HGF, FYTTD1, CEP112, DOK6, SLC4A10, BAG4, URI1, ATP11B, RGS16, HEATR5B, RP11-849F2.7, ZNF800, TF, SPECC1L, LIN54, CAMSAP1, GUCY2D, CCDC43, RETREG3, LRRC37A15P, CDC42EP4, ZBTB14, PTPRT, PLA2G12B,
KIAA0513, KAT2B, LRRC39, GUCY2F, FAM171B, RETREG1, RTL8B, ELOVL4, C6orf62, DGKI, RASGRP1, OR5AC1, DNAJB2, AMPH, PLEKHO2, CSNK1G1, BRSK1, BEX5, KCNJ14, ATP9A, CEP192, BRD1, EPB41L5, SYP, HS3ST3B1
